Cancer of other male genital organs
Homo sapiens, Enrichr library PheWeb 2019

Set type: genes mapped to variants associated with a trait
Resource: http://pheweb.sph.umich.edu/

Genes (28):
- MGA (MAX dimerization protein MGA)
- LUZP2 (leucine zipper protein 2)
- VDAC2 (voltage dependent anion channel 2)
- HOXC6 (homeobox C6)
- PHGDH (phosphoglycerate dehydrogenase)
- AK3 (adenylate kinase 3)
- ATP13A3 (ATPase 13A3)
- RP11-834C11.12
- HSD17B4 (hydroxysteroid 17-beta dehydrogenase 4)
- TRMT11 (tRNA methyltransferase 11)
- MGAT3 (beta-1,4-mannosyl-glycoprotein 4-beta-N-acetylglucosaminyltransferase)
- SUCLG1 (succinate-CoA ligase GDP/ADP-forming subunit alpha)
- CSMD1 (CUB and Sushi multiple domains 1)
- TANGO6 (transport and golgi organization 6 homolog)
- NRXN3 (neurexin 3)
- CTB-78H18.1
- LIMCH1 (LIM and calponin homology domains 1)
- HOXC8 (homeobox C8)
- RAB30 (RAB30, member RAS oncogene family)
- DSC3 (desmocollin 3)
- DEFA1 (defensin alpha 1)
- FCRL3 (Fc receptor like 3)
- C1orf115 (chromosome 1 open reading frame 115)
- IGSF3 (immunoglobulin superfamily member 3)
- AP003062.1
- GRIA1 (glutamate ionotropic receptor AMPA type subunit 1)
- CLDN11 (claudin 11)
- PAX1 (paired box 1)
